GO term: trachea development
Species: Drosophila melanogaster
Database: Gene Ontology annotations
Description: The process whose specific outcome is the progression of a trachea over time, from its formation to the mature structure. The trachea is the portion of the airway that attaches to the bronchi as it branches.
Identifier: GO:0060438
Parent terms: is a animal organ development; part of respiratory system development
Child terms with annotated genes: trachea morphogenesis (11)
Aspect: biological process
Evidence codes: IEP expression pattern; IGI genetic interaction; IMP mutant phenotype

Genes annotated directly (12):
- Vhl (von Hippel-Lindau): involved in, IMP PMID:19285057
- btl (breathless): involved in, IMP PMID:19285057
- wdp (windpipe): involved in, IEP PMID:11804792
- ago (archipelago): involved in, IGI with Vhl PMID:19285057; IMP PMID:19285057
- crb (crumbs): involved in, IGI with apn PMID:30645584
- nst (nesthocker): involved in, IMP PMID:22375049
- SPARC (Secreted protein, acidic, cysteine-rich): involved in, IMP PMID:18445681
- dmt (dalmatian): involved in, IMP PMID:20503358
- pnt (pointed): involved in, IMP PMID:19285057
- Ras85D (Ras oncogene at 85D): involved in, IMP PMID:19285057
- apn (apnoia): involved in, IGI with crb PMID:30645584; IMP PMID:30645584
- sima (similar): involved in, IGI with Vhl PMID:19285057; IMP PMID:19285057

Further genes annotated to more specific terms (11):
- verm (vermiform)
- flz (filzig)
- Fhos (Formin homology 2 domain containing)
- Atpalpha (Na pump alpha subunit)
- reb (rebuf)
- Ccm3 (Cerebral cavernous malformation 3)
- exp (expansion)
- ich (ichor)
- kkv (krotzkopf verkehrt)
- Nsf2 (N-ethylmaleimide-sensitive factor 2)
- GckIII (Germinal centre kinase III)
